GO term: regulation of ARF protein signal transduction
Species: Candida dubliniensis CD36
Database: Gene Ontology annotations
Description: Any process that modulates the frequency, rate or extent of ARF protein signal transduction.
Identifier: GO:0032012
Parent terms: is a regulation of small GTPase mediated signal transduction
Regulates: regulates ARF protein signal transduction
Aspect: biological process
Evidence codes: IEA electronic annotation

Genes annotated directly (3):
- CD36_73140 (Arf family guanine nucleotide exchange factor): acts upstream of or within, IEA
- GEA2 (Arf family guanine nucleotide exchange factor): acts upstream of or within, IEA
- SEC7 (Arf family guanine nucleotide exchange factor): acts upstream of or within, IEA
